Phenotype: resistance to chemicals: normal (4-nitroquinoline N-oxide)
Species: Candida albicans SC5314
Database: Candida Genome Database phenotype annotations
Parent terms: is a resistance to chemicals: normal

Genes whose perturbation gives this phenotype (2):
- CDR3 (Cdr3p): overexpression, aneuploid, classical genetics PMID:9393682
- CAALFM_CR09100CA (pyridoxine 4-dehydrogenase): overexpression, heterozygous diploid, classical genetics PMID:15114480; null, homozygous diploid, classical genetics PMID:15114480
